Disease: follicular thyroid carcinoma
Species: Drosophila melanogaster
Database: Alliance of Genome Resources disease annotations
Description: A differentiated thyroid gland carcinoma that has material basis in follicular cells.
Identifier: DOID:3962
Synonyms: follicular adenocarcinoma; follicular adenocarcinomas; follicular adenocarcinoma, well differentiated; follicular carcinoma; follicular carcinoma of the thyroid gland; follicular thyroid carcinomas
Parent terms: is a differentiated high-grade thyroid carcinoma
Child terms with annotated genes: oncocytic carcinoma of the thyroid (4)
Evidence codes: IEA electronic annotation

Associated genes (3):
- Ras85D (Ras oncogene at 85D): implicated via orthology, IEA based on NRAS (Hsa)
- Pka-R1 (Protein kinase, cAMP-dependent, regulatory subunit type 1): implicated via orthology, IEA based on Prkar1a (Mmu)
- Pten (Phosphatase and tensin homolog): implicated via orthology, IEA based on Pten (Mmu)

Further genes annotated to more specific terms (4):
ND-B16.6 Pc CG11779 Prosbeta1
